# POLD2

Organism: Homo sapiens
Source: Enrichr library BioPlex 2017
Set type: proteins that physically interact with the named protein or belong to its complex
Resource: http://bioplex.hms.harvard.edu/

Genes (11):
- PPP5C (protein phosphatase 5 catalytic subunit)
- GPR37 (G protein-coupled receptor 37)
- POLD3 (DNA polymerase delta 3, accessory subunit)
- P4HA2 (prolyl 4-hydroxylase subunit alpha 2)
- ERP44 (endoplasmic reticulum protein 44)
- POLD4 (DNA polymerase delta 4, accessory subunit)
- REV3L (REV3 like, DNA directed polymerase zeta catalytic subunit)
- DKKL1 (dickkopf like acrosomal protein 1)
- NAB2 (NGFI-A binding protein 2)
- AMZ1 (archaelysin family metallopeptidase 1)
- POLD1 (DNA polymerase delta 1, catalytic subunit)
